microRNA set: ZNF496
Species: Homo sapiens
Database: miEAA, miRTarBase mature

microRNAs (27):
hsa-miR-1207-5p, hsa-miR-1321, hsa-miR-2115-5p, hsa-miR-218-5p, hsa-miR-3179, hsa-miR-3202, hsa-miR-320a-3p, hsa-miR-329-3p, hsa-miR-362-3p, hsa-miR-3692-3p, hsa-miR-3714, hsa-miR-4270, hsa-miR-4441, hsa-miR-4476, hsa-miR-4739, hsa-miR-4756-5p, hsa-miR-4763-3p, hsa-miR-605-3p, hsa-miR-6754-5p, hsa-miR-6783-5p, hsa-miR-6808-5p, hsa-miR-6830-5p, hsa-miR-6876-5p, hsa-miR-6893-5p, hsa-miR-7106-5p,
hsa-miR-766-5p, hsa-miR-940
